Structure: IL2 neuron
Species: Caenorhabditis elegans
Database: WormBase anatomy annotations
Description: Neuron class of six ciliated neurons, each of which is one of the two component neurons of the six inner labial sensilla.
Identifier: WBbt:0005118
Parent terms: is a inner labial neuron; is a chemosensory neuron
Child terms with annotated genes: IL2VR (423); IL2VL (529); IL2R (429); IL2L (498); IL2DR (527); IL2DL (498)
Further genes annotated only to more specific terms: 402

Genes expressed here: enriched, WBPaper00049001 (324):
sad-1, amt-3, cdkl-1, T14G11.1, tmem-145, T24A6.7, pghm-1, gem-1, Y75B8A.33, tmem-132, wdr-60, clec-114, F02C12.2, nssp-38, K02F2.5, cutl-15, fbxa-100, F28E10.1, flp-14, clec-179, ccpp-6, C44F1.1, C09G1.4, nlp-51, nrsn-1,
ZK380.2, ser-5, flp-17, nssp-71, nssp-17, asic-2, flp-27, pkd-2, ant-1.1, egas-3, egl-18, F28H6.7, C24A3.2, frm-8, ZC487.1, swt-4, T27F6.6, nphp-4, R102.1, gst-37, Y44A6D.6, fkh-8, nhr-54, C18F10.2, ida-1,
R102.2, clec-194, bbs-1, elmd-1, txt-19, flp-20, nhx-8, cil-7, E02A10.3, act-5, Y41E3.6, tag-180, rimb-1, cgef-1, F13B6.3, F59A6.3, W07G1.1, F57C7.4, E02H9.6, daf-37, mks-3, pgal-1, B0496.11, egl-21, rab-28,
C56E6.4, nhr-70, znf-474, nssp-14, clec-255, T02H6.7, Y26D4A.5, nekl-4, C44B11.1, F54B8.4, T02E1.8, ZC581.9, nlp-61, lec-10, F15E6.9, F13H8.6, cepr-104.3, F58F9.4, tat-6, nssp-70, cpx-1, flp-11, nlp-16, gst-28, che-10,
sbt-1, npr-27, cwp-4, cah-6, elo-9, Y50D4B.1, npr-44, rab-3, rund-1, del-4, talp-3, nlp-1, pmk-1, C05D12.7, cha-1, F38B6.8, nssp-81, T04A8.18, unc-7, ndrr-2, paml-2, prhg-1, C08E3.13, pals-19, pugs-4,
dop-5, lec-9, cpx-2, Y38E10A.2, cwp-5, ttll-11, F54G2.1, blos-8, bre-2, dyf-19, ins-17, unc-44, ift-81, F01E11.3, pde-3, aex-3, C08E3.1, Y17G9B.11, T10B5.4, F38A1.15, flp-19, dyf-18, best-9, cwp-2, ncs-2,
fipr-1, T09D3.9, osm-12, ckb-1, T28B4.2, ctdh-1, cng-1, clec-164, fbxb-69, dyf-5, F59B8.1, F28F9.2, F14D7.12, nhr-45, paml-1, C03H5.6, T04F8.9, snt-4, str-183, lgc-20, glc-4, nlp-43, cah-1, famh-161, nlp-47,
mapk-15, mig-39, pacl-1, K08F8.7, mec-8, cyp-33E2, T08G11.3, fbxa-67, unc-11, nlp-10, rgs-4, F26C11.3, Y43F8B.10, dyf-2, peli-1, flp-34, T01G6.1, Y97E10C.1, twk-2, W04G3.5, Y44A6D.5, cwp-3, cfi-1, Y53G8AL.3, flp-13,
rom-2, osm-5, flp-22, nssp-60, wdr-31, daf-5, ift-139, H11E01.3, cwp-1, dyn-1, npr-43, flp-5, H03A11.2, flp-16, C09G1.2, ddn-2, F31F4.17, jnk-1, T04F8.3, dlk-1, F15H10.7, R02E12.5, fipr-7, iglr-3, B0303.14,
ptp-8, srt-6, Y17D7B.10, trf-1, F28F9.3, nlp-48, acc-4, C56E10.3, lov-1, nlp-18, snt-1, T05F1.7, ric-4, nlf-1, glb-28, C34F6.10, maph-9, daf-19, cka-2, F49C5.12, nekl-1, irk-1, F31F7.2, K07C11.10, C35A11.3,
osta-2, nssp-28, trf-2, C24A3.1, T23F2.3, C03C10.7, CC8.3, ddn-3, rgs-1, C49G7.12, pde-4, clip-1, ZK563.2, lag-2, egl-3, nlp-57, K04F10.2, C35D10.12, tbx-2, tppp-1, unc-54, M88.3, ergi-1, nssp-15, C41G7.7,
eef-1A.2, clec-188, W05B5.1, unc-41, F54C9.7, C49F8.1, gtnt-10, snt-6, srr-7, rgef-1, drn-1, egas-1, nssp-82, casy-1, nssp-67, lgc-41, kin-29, cyp-34A3, ZC21.10, klp-6, str-79, mihp-1, F40F8.12, ptl-1, srw-86,
zip-2, T06D8.2, C13F10.6, W05H12.1, sup-37, Y54G2A.26, nssp-24, mfsd-6, F02E11.7, fut-5, cla-1, K08C9.5, dgk-1, F49C5.7, tpan-1, myrf-1, egas-4, cab-1, C14H10.3, parg-2, F10E7.9, trx-5, osta-1, C33A12.4

Genes expressed here: enriched, WBPaper00049001; WBPaper00061340 (7):
- nssp-59 (Protein quiver)
- tbb-4 (Tubulin beta-4 chain)
- cutl-29 (ZP domain-containing protein)
- clc-31 (Claudin family protein)
- clec-113 (PAN-3 domain-containing protein)
- tba-6 (Tubulin alpha chain)
- nssp-75 (Protein sleepless)

Genes expressed here: enriched, WBPaper00061340 (292):
citk-1, pcn-1, igcm-4, C24H12.1, F44F1.6, bub-1, sws-1, erh-2, kbp-1, sem-5, lin-32, cpf-1, cav-1, top-2, gcna-1, riok-1, fbxb-41, F54D5.5, unc-84, F19G12.3, psf-3, aspm-1, lron-11, fbxb-65, C06E1.1,
pola-1, wee-1.3, brd-1, cec-8, ceh-31, ins-3, Y45G5AM.7, snr-3, fbxb-44, vab-3, Y51H7C.15, ify-1, bmk-1, csc-1, sto-1, ceh-43, mcm-4, rabr-1, zyg-1, Y23H5A.2, tost-1, C05G5.5, her-1, ZK930.6, hlh-3,
Y71F9AL.7, fbxb-43, wapl-1, hmg-1.1, mix-1, spdl-1, hcp-1, citk-2, C46C11.4, dex-1, lin-35, ced-4, sas-7, div-1, pup-2, C39E9.12, air-2, Y17D7C.6, smrn-1, fbxb-105, hil-2, chaf-1, ces-2, dyf-7, rig-5,
cye-1, skr-21, frm-4, ttc-5, fbxb-10, knl-2, ung-1, cec-5, R04A9.7, rif-1.1, W04A8.1, Y17G9B.2, pif-1, rnr-1, cyb-3, aqp-6, fbxb-37, swsn-4, ral-1, rsa-2, elof-1, C09G4.4, tag-342, cya-1, cdh-12,
pold-2, tofu-6, skpt-1, cdk-1, ceh-32, kvs-2, F48E3.6, plk-1, Y47D3A.1, capg-2, bath-38, hcp-3, C27A7.5, ect-2, fbxb-70, ctf-8, M01D1.12, T23C6.4, ced-11, fbxb-42, Y51H4A.1, ham-1, crim-1, knl-3, F21D9.11,
C03D6.9, mdss-1, sas-5, T25E12.6, ugt-50, smu-2, cdc-25.2, rba-1, mzt-1, Y46G5A.8, sld-5, igcm-3, rfc-4, K03H1.7, M03B6.4, skr-19, mes-4, gogo-1, C39B5.2, F19B10.1, jbts-14, kle-2, lem-3, F45E4.6, atz-1,
htz-1, cyb-1, his-24, fbxb-102, gfi-3, sap-49, Y64G10A.7, sdz-4, fbxb-111, T05H4.11, hcp-2, F54E7.9, shc-2, agr-1, pri-1, enee-1, mcm-7, col-111, Y69A2AR.28, F40G9.6, Y75B8A.18, ceh-8, fbxb-66, T14F9.2, fbxc-18,
ccb-2, orc-1, smc-3, fbxl-2, sptf-1, hmg-1.2, clec-266, F33H2.3, coel-1, C02B10.3, smc-4, cht-1, unc-39, C50F4.6, sdz-9, cks-1, epg-8, Y47G6A.31, unc-61, M110.9, Y41D4A.3, fzy-1, frm-2, T27A1.2, let-418,
T16A1.10, rab-10, fbxb-100, F19G12.1, scc-1, T04D1.2, C24H12.2, sox-2, toe-2, unc-86, cdt-1, hcp-6, cdl-1, cutl-20, lelo-3, C43D7.8, bub-3, AH9.3, cyd-1, hmg-6, ska-3, ins-2, hrpa-1, cdk-4, fbxb-18,
F49B2.9, fbxc-19, swsn-9, hcp-4, ndc-80, E01G4.5, duxl-1, fbxb-54, hst-2, mis-12, K02B12.2, F53H1.4, air-1, C04A11.2, rfc-3, ZK1248.19, arrd-1, C16B8.4, C36B1.14, gmn-1, ast-1, lipl-7, him-10, sdz-14, nop-1,
npp-16, asp-4, F58F9.1, rsa-1, ced-8, F22E5.20, Y37E3.30, T04H1.5, F26F4.8, sdz-10, fbxb-45, spd-2, lin-53, pri-2, ncam-1, thk-1, tpxl-1, C40A11.4, zen-4, mom-5, set-1, C06E7.4, sgo-1, kbp-2, ztf-11,
ctf-18, Y71F9AL.6, C08F1.6, C08F1.10, Y94H6A.3, orc-3, M01B12.4, fbxb-8, apr-1, E02C12.11, Y27F2A.8, hil-3, klp-19, lin-17, let-504, mel-28, mab-20
